# PMC8136131-12950 2021 284 MOESM1 ESM.xls-vs IPF-34 Common Elements In Esomeprazole-UP And IPF-DN

Organism: Homo sapiens
Source: Enrichr library Rummagene signatures
Set type: gene sets mined from supplementary tables of open-access papers
Resource: https://rummagene.com/

Labelled up (35):
GFOD1, WFS1, SNX24, TGFBR2, PACSIN3, DLC1, SRPX, MINDY1, TJP2, GIT1, GPX3, CLCN4, TBX3, TBX2, PF4V1, DMTF1, MAP2K5, DCXR, FGFR4, AGTR1, PF4, PCDH9, TLR4, EGFR, PPARG,
GNA11, PIK3R1, SERPINA3, EFNB2, TMEM87A, KAT6B, ADRB2, PRR16, NBEAL2, ID1

Study: PMC8136131
